Organism: Homo sapiens
Source: HGNC gene groups

Members (2):
- CYP21A1P
- CYP21A2

Gene group: Cytochrome P450 family 21 (CYP21)
Identifier: HGNC group 1011
Parent terms: subgroup of Cytochrome P450s (CYP)
